GO term: L-methionine metabolic process
Species: Drosophila melanogaster
Database: Gene Ontology annotations
Description: The chemical reactions and pathways involving L-methionine (2-amino-4-(methylthio)butanoic acid), a sulfur-containing, essential amino acid found in peptide linkage in proteins.
Identifier: GO:0006555
Synonyms: methionine metabolism
Parent terms: is a sulfur amino acid metabolic process; is a proteinogenic amino acid metabolic process
Child terms with annotated genes: L-methionine cycle (14); L-methionine biosynthetic process (5)
Aspect: biological process
Evidence codes: IEA electronic annotation

Genes annotated directly (1):
- CG7560 (uncharacterized protein): involved in, IEA

Further genes annotated to more specific terms (16):
Adi1, Ahcy, AhcyL1, AhcyL2, Bhmt, CG10621, CG11134, CG11334, CG14882, CG31115, Dark, Enoph, Gnmt, Mtap, Sam-S, Sardh
